# motor peripheral neuropathy

Organism: Rattus norvegicus
Source: Rat Genome Database disease ontology annotations
Further genes annotated only to more specific terms: 426
Evidence codes: ISO sequence orthology; ISS sequence or structural similarity

A neuropathy that is characterized by inflammation or degeneration of the peripheral motor nerves.

Genes annotated directly (11):
- Drp2 (dystrophin related protein 2): ISO from ClinVar PMID:25741868
- Mpz (myelin protein zero): ISO from CTD
- Stmn2 (stathmin 2): ISS from MouseDO
- Slc12a6 (solute carrier family 12, member 6): ISS from MouseDO
- Amacr (alpha-methylacyl-CoA racemase): ISO from CTD PMID:10655068
- Wnk1 (WNK lysine deficient protein kinase 1): ISO from ClinVar PMID:25741868
- Egr2 (early growth response 2): ISO from CTD; ISO PMID:10369870; ISO PMID:11523566
- Pmp22 (peripheral myelin protein 22): ISO from CTD PMID:17701891
- Sh3tc2 (SH3 domain and tetratricopeptide repeats 2): ISO from ClinVar PMID:25741868
- Rfc1 (replication factor C subunit 1): ISO from CTD PMID:30926972
- Prx (periaxin): ISO from CTD

Identifier: DOID:2477
Synonyms: hereditary motor and sensory neuropathies; hereditary motor and sensory neuropathy; HMSN; HSMN; HSMN - hereditary sensory and motor neuropathy; neuropathic muscular atrophy
Parent terms: is a neuropathy; is a Nervous System Heredodegenerative Disorders
Child terms with annotated genes: Alstrom syndrome (4); SPOAN syndrome (1); hereditary neuropathy with liability to pressure palsies (2); autosomal recessive sensory neuropathy with spastic paraplegia (1); autosomal dominant distal hereditary motor neuronopathy 7 (1); sensory ataxic neuropathy, dysarthria, and ophthalmoparesis (5); Refsum disease (12); Charcot-Marie-Tooth disease (139); hereditary spastic paraplegia (299); Giant Axonal Neuropathy (2); Hereditary Motor and Sensory Neuropathy, Okinawa Type (1); Slowed Nerve Conduction Velocity, Autosomal Dominant (1); PERIPHERAL MOTOR NEUROPATHY, CHILDHOOD-ONSET, BIOTIN-RESPONSIVE (1)
